Gene set: dorso ventral axis formation
Species: Homo sapiens
Database: Harmonizome dataset KEGG Pathways
Set type: pathway
Association: protein-pathway associations from curated pathways
Measurement: association by literature curation

Genes (28):
PIWIL2, SOS2, ETV7, KRAS, MAPK3, NOTCH3, ETV6, ERBB4, MAPK1, ETS1, NOTCH1, MAP2K1, GRB2, BRAF, SOS1, CPEB1, ETS2, PIWIL4, EGFR, NOTCH4, SPIRE2, RAF1, PIWIL3, ERBB2, PIWIL1,
NOTCH2, FMN2, SPIRE1
